Organism: Danio rerio
Source: Alliance of Genome Resources disease annotations
Evidence codes: IEA electronic annotation

Associated genes (1):
- col7a1 (collagen, type VII, alpha 1): implicated via orthology, IEA based on COL7A1 (Hsa), Col7a1 (Mmu)

Disease: autosomal dominant dystrophic epidermolysis bullosa
An epidermolysis bullosa dystrophica that is characterized by recurrent blistering at the level of the lamina densa secondary to minor trauma, limited to the nails, hands, feet, knees, and elbows, and has material basis in autosomal dominant inheritance of mutation in the COL7A1 gene, which encodes a protein that assists assembly of type VII collagen.
Identifier: DOID:0080224
Synonyms: albopapuloid dominant dystrophic EB; Cockayne Touraine disease; DDEB; EBDCT; epidermolysis bullosa, Cockayne Touraine type; epidermolysis bullosa dystrophica, AD
Parent terms: is a autosomal dominant disease; is a epidermolysis bullosa dystrophica
Child terms with annotated genes: epidermolysis bullosa with congenital localized absence of skin and deformity of nails (1)
